Organism: Homo sapiens
Source: Harmonizome dataset Pathway Commons Protein-Protein Interactions
Set type: interacting protein
Association: protein-protein associations from low-throughput or high-throughput protein-protein interaction data
Measurement: association by data aggregation

Genes (1383):
A1CF, AAAS, ABCF1, ABCF3, ABT1, ACACA, ACIN1, ACLY, ACOT9, ACTA2, ACTB, ACTBL2, ACTG2, ACTL6A, ACTR1A, ACTR2, ADD1, ADD3, ADNP, AFG2A, AFG2B, AGBL1, AHCY, AHNAK, AIFM1,
AIMP1, AIMP2, AKAP1, AKAP8, ALB, ALDH3A2, ALKBH5, ALYREF, AMOTL1, AMPD1, ANAPC1, ANLN, ANXA2, ANXA7, AP1B1, AP2A1, AP2B1, AP2M1, AP3B1, APBB1IP, APEX1, API5, AQR, ARAP1, ARCN1,
ARF4, ARF5, ARFGEF2, ARG1, ARHGEF1, ARHGEF2, ARID1A, ARRB1, ASCC2, ASCC3, ASF1A, ASF1B, ASH2L, ASPH, ATAD3A, ATG3, ATG4B, ATG7, ATIC, ATM, ATP1A2, ATP5F1A, ATP5F1B, ATP5F1C, ATP5F1D,
ATP5PB, ATP5PD, ATP5PO, ATR, ATRX, ATXN2L, AUH, AURKA, AURKB, BABAM1, BAG4, BAZ1A, BCAS2, BCKDHA, BCL11B, BCL7C, BCLAF1, BDH1, BLM, BMS1, BRD8, BRIX1, BTAF1, BUB1, BUB1B,
BUB3, BUD23, BUD31, BYSL, BZW1, BZW2, C18orf32, C19orf53, C1QBP, C8orf33, CAD, CALD1, CALR, CAMK2G, CAND1, CAPG, CAPRIN1, CAPZA1, CAVIN1, CAVIN3, CBR3, CBS, CCAR1, CCDC124, CCDC86,
CCNB1, CCNT1, CCT2, CCT3, CCT4, CCT5, CCT6A, CCT7, CCT8, CDC16, CDC23, CDC27, CDC42, CDC5L, CDC73, CDK1, CDK12, CDK2AP1, CDK3, CDK9, CDKN2AIP, CELF1, CELF2, CEP57, CFAP410,
CHCHD1, CHD1L, CHD3, CHD4, CHD7, CHD8, CHEK1, CHERP, CHLSN, CHTF18, CILK1, CIRBP, CKAP4, CKAP5, CKB, CLK2, CLP1, CLPB, CLTC, CLTCL1, CMYA5, CNBP, CNN3, CNOT1, CNP,
COA6, COBLL1, COL17A1, COLGALT1, COPA, COPB1, COPB2, COPG1, COPG2, COPS2, COPS3, COPS5, COPS6, COXFA4, CPNE3, CPSF2, CPSF3, CPSF4, CPSF6, CPSF7, CPT1A, CRYBG1, CRYZ, CSDE1, CSE1L,
CSK, CSN1S1, CSNK1A1, CSNK2B, CSTB, CSTF1, CSTF2, CSTF2T, CSTF3, CTCF, CTNNA1, CTNNB1, CTNND1, CTPS1, CTR9, CTSA, CTTN, CUL1, CUL3, CWF19L1, DAP3, DARS1, DAZAP1, DBR1, DCTN1,
DCTN2, DDB1, DDOST, DDRGK1, DDX1, DDX17, DDX18, DDX19A, DDX19B, DDX21, DDX23, DDX24, DDX27, DDX28, DDX39A, DDX39B, DDX3X, DDX3Y, DDX41, DDX42, DDX46, DDX47, DDX5, DDX50, DDX54,
DDX55, DDX56, DDX6, DECR1, DECR2, DEPDC7, DGAT2L7P, DHCR24, DHRS2, DHX15, DHX16, DHX30, DHX37, DHX38, DHX57, DHX8, DHX9, DIAPH1, DIAPH3, DIDO1, DIS3, DKC1, DMAP1, DNAAF4, DNAH1,
DNAJA1, DNAJC10, DNAJC13, DNAJC9, DNM1L, DNM2, DOCK1, DOCK2, DPF2, DPY30, DRG1, DSP, DTYMK, DUS3L, DUT, DYNC1H1, DYNC1LI2, EBNA1BP2, EED, EEF1A1, EEF1A1P5, EEF1A2, EEF1B2, EEF1D, EEF1E1,
EEF1G, EEF2, EEFSEC, EFTUD2, EHD1, EHD4, EHHADH, EIF2S1, EIF2S2, EIF2S3, EIF3A, EIF3B, EIF3C, EIF3D, EIF3E, EIF3F, EIF3G, EIF3H, EIF3I, EIF3K, EIF3L, EIF3M, EIF4A1, EIF4A3, EIF4B,
EIF4E, EIF4G1, EIF4G2, EIF4H, EIF5A, EIF5B, EIF6, ELAVL1, EMG1, EML4, ENAH, ENO1, ENO2, ENY2, EPB41, EPB41L1, EPB41L2, EPPK1, EPRS1, EPS8L2, ERH, ERI1, ESF1, ESYT1, ESYT2,
ETF1, ETV6, EWSR1, EXOC1, EXOC2, EXOC3, EXOC4, EXOC5, EXOC7, EXOSC1, EXOSC10, EXOSC2, EXOSC4, EXOSC5, EXOSC6, EXOSC9, EZH2, FAM120A, FANCI, FAR1, FARP1, FASN, FASTKD2, FAU, FBL,
FEN1, FERMT1, FGFBP1, FHOD1, FIP1L1, FLCN, FMR1, FN1, FNIP1, FTSJ3, FUBP1, FUBP3, FUS, FXR1, FYTTD1, G3BP1, G3BP2, GABARAP, GABARAPL2, GAPDH, GAR1, GATAD2A, GATAD2B, GCN1, GEMIN2,
GEMIN4, GEMIN5, GFAP, GLA, GLIS2, GMPPA, GNA14, GNL2, GNL3, GPATCH4, GPC4, GPC6, GPKOW, GPSM2, GRB7, GRSF1, GRWD1, GSDME, GSPT1, GSTP1, GTF2B, GTF2E1, GTF2E2, GTF2I, GTF3C1,
GTF3C2, GTF3C3, GTF3C4, GTF3C5, GTPBP1, GTPBP10, GTPBP4, GUF1, GULP1, H1-0, H1-1, H1-10, H1-2, H1-3, H1-4, H1-5, H2AC12, H2AC13, H2AC14, H2AC19, H2AC20, H2AC25, H2AC4, H2AC6, H2AC7,
H2AJ, H2AZ2, H2BC13, H2BC21, H3-3A, H4C6, HACD3, HADHA, HADHB, HARS1, HARS2, HAT1, HBS1L, HDAC1, HDAC2, HDAC6, HDLBP, HELLS, HEXIM1, HEXIM2, HIP1R, HIRA, HKDC1, HLA-B, HLTF,
HMGB1, HMGB2, HMGB3, HMOX1, HNF4A, HNRNPA0, HNRNPA1, HNRNPA2B1, HNRNPA3, HNRNPAB, HNRNPC, HNRNPD, HNRNPDL, HNRNPF, HNRNPH1, HNRNPH2, HNRNPH3, HNRNPK, HNRNPL, HNRNPLL, HNRNPM, HNRNPR, HNRNPU, HNRNPUL1, HNRNPUL2,
HP1BP3, HPRT1, HPSE, HS2ST1, HSD17B10, HSD17B4, HSDL2, HSP90AA1, HSP90AA2P, HSP90AB1, HSP90B1, HSPA12A, HSPA1B, HSPA1L, HSPA4, HSPA5, HSPA6, HSPA7, HSPA8, HSPA9, HSPB1, HSPD1, HSPE1, HSPH1, HTATSF1,
HUWE1, IARS1, IFI16, IGF2BP1, IGF2BP2, IGF2BP3, IK, IL7R, ILF2, ILF3, ILK, IMP3, IMPDH2, INTS1, INTS12, INTS13, INTS3, IPO5, IPO9, IQCB1, IQGAP1, IRS4, ISY1, KARS1, KBTBD6,
KCNAB1, KCNAB2, KCNH2, KCTD12, KDM1A, KEAP1, KHDRBS1, KHSRP, KIF11, KIF21A, KIF27, KIF2A, KIF2C, KIF4A, KIFBP, KMT2C, KMT2D, KPNA1, KPNA2, KPNB1, KRT1, KRT10, KRT13, KRT14, KRT16,
KRT2, KRT24, KRT5, KRT6C, KRT71, KRT75, KRT9, KTI12, KYAT3, LAD1, LAMA5, LARP1, LARP4, LARP4B, LARS1, LDHA, LDHB, LDLRAP1, LEO1, LGALS3BP, LGMN, LGR4, LIG3, LIMS1, LIN28B,
LIN7C, LLGL1, LMNA, LONP1, LRPPRC, LRRC40, LRRC47, LRRC59, LRWD1, LSG1, LSM1, LSM14A, LSM14B, LSM2, LSM3, LSM4, LSM6, LSM7, LUC7L, LUC7L2, LUC7L3, LYAR, LYZ, MAD1L1, MAGED2,
MAGT1, MAP1S, MAP2K2, MAP2K3, MAP2K7, MAP4, MAP4K4, MARCKS, MARCKSL1, MARK2, MARS1, MATR3, MAX, MBD3, MCM2, MCM3, MCM4, MCM5, MDH2, MDN1, ME2, MED1, MED4, MED8, METTL1,
METTL13, MGME1, MICU1, MICU2, MIF, MLH1, MLKL, MOGS, MORF4L1, MORF4L2, MOV10, MPG, MPHOSPH10, MPO, MPP2, MRE11, MRM1, MRPL11, MRPL12, MRPL15, MRPL18, MRPL40, MRPL41, MRPL48, MRPL9,
MRPS12, MRPS14, MRPS15, MRPS16, MRPS17, MRPS18B, MRPS18C, MRPS2, MRPS23, MRPS26, MRPS27, MRPS28, MRPS31, MRPS34, MRPS35, MRPS7, MRPS9, MSH2, MSH6, MSI2, MTA2, MTDH, MTFMT, MTHFD1, MTHFD1L,
MTREX, MVP, MYBBP1A, MYC, MYH9, MYO15B, NAA38, NACC1, NAP1L1, NARS1, NARS2, NAT10, NBN, NCAPD2, NCAPD3, NCAPG, NCAPH, NCOA7, NCOR1, NCOR2, NDC80, NEDD4, NEK9, NELFA, NELFB,
NELFCD, NELFE, NFATC2IP, NFIC, NIBAN2, NIP7, NIPBL, NIPSNAP1, NIPSNAP2, NKRF, NME1, NME2, NME4, NMT1, NOA1, NOB1, NOC2L, NOC3L, NOC4L, NOLC1, NOM1, NONO, NOP14, NOP16, NOP2,
NOP53, NOP56, NOP9, NPLOC4, NPM1, NR2C2, NR2F2, NR2F6, NRF1, NSF, NSMAF, NSRP1, NSUN2, NSUN5, NUCLEOLIN, NUDC, NUDT1, NUDT16, NUDT16L1, NUDT21, NUF2, NUFIP2, NUP107, NUP133, NUP153,
NUP155, NUP160, NUP188, NUP205, NUP210, NUP214, NUP35, NUP37, NUP42, NUP43, NUP50, NUP54, NUP58, NUP62, NUP85, NUP88, NUP93, NUP98, NUSAP1, NXF1, OLA1, ORC2, ORC3, OXSR1, P4HB,
PABPC1, PABPC4, PABPN1, PAF1, PAK1, PAK4, PAPOLA, PARP1, PARP4, PARVA, PARVB, PAXIP1, PBRM1, PBXIP1, PCBD1, PCBP1, PCBP2, PCF11, PCID2, PDCD6IP, PDF, PDHB, PDIA6, PDLIM7, PDXK,
PECR, PEG10, PEG3, PELP1, PES1, PFKM, PFKP, PFN1, PGD, PHF5A, PHGDH, PICALM, PIK3CA, PIK3R2, PIK3R4, PIP4K2A, PKN2, PKP2, PKP3, PLAA, PLCD3, PLEC, PLK1, PLOD1, PLOD3,
PLRG1, PML, PNN, PNO1, PNPLA6, POFUT2, POGZ, POLD1, POLD2, POLD3, POLDIP3, POLE, POLR1A, POLR1C, POLR1G, POLR2A, POLR2B, POLR2C, POLR2D, POLR2E, POLR2H, POLR2I, POLR3A, POLR3C, POLR3D,
POLRMT, POM121, POP1, POP4, POP5, PPA1, PPHLN1, PPIA, PPIG, PPP1CA, PPP1CC, PPP1R10, PPP2CA, PPP2CB, PPP2R1A, PPP2R1B, PPP2R2B, PRDX1, PRDX2, PRDX3, PRDX4, PRH2, PRKAA1, PRKAG1, PRKCI,
PRKCZ, PRKDC, PRMT1, PRP4K, PRPF19, PRPF3, PRPF31, PRPF4, PRPF40A, PRPF6, PRPF8, PRRC2A, PRRC2C, PSMB1, PSMC1, PSMC2, PSMC3, PSMC4, PSMC5, PSMC6, PSMD1, PSMD11, PSMD12, PSMD13, PSMD2,
PSMD3, PSME3, PSPC1, PTBP1, PTBP3, PTCD1, PTCD3, PTRH2, PUF60, PUM2, PUM3, PURA, PUS1, PUS7, PUS7L, PWP1, PYCR3, QARS, QKI, RAB3GAP2, RACGAP1, RAD18, RAD21, RAD50, RAE1,
RALY, RAMAC, RANBP2, RANBP6, RANGAP1, RAPGEF2, RARS1, RARS2, RASAL3, RAVER1, RBBP4, RBBP5, RBBP6, RBBP7, RBFOX2, RBM10, RBM12, RBM14, RBM15, RBM17, RBM19, RBM22, RBM26, RBM27, RBM28,
RBM3, RBM39, RBM4, RBM42, RBM45, RBM7, RBMX, RBMXL2, RCBTB1, RCC1, RCN2, RCOR1, RECQL, RFC1, RFC2, RFC3, RFC4, RFC5, RIF1, RING1, RIOK1, RNASEH1, RNF2, RNMT, RNPC3,
RO60, ROCK2, RPA1, RPA2, RPA3, RPAP2, RPAP3, RPF2, RPL10, RPL10A, RPL10L, RPL11, RPL12, RPL13, RPL14, RPL15, RPL17, RPL18, RPL18A, RPL19, RPL21, RPL22, RPL23, RPL23A, RPL24,
RPL26, RPL26L1, RPL27, RPL27A, RPL28, RPL3, RPL30, RPL31, RPL32, RPL35, RPL36, RPL36A, RPL37, RPL37A, RPL38, RPL4, RPL5, RPL6, RPL7, RPL7A, RPL7L1, RPL8, RPLP0, RPLP1, RPLP2,
RPN1, RPP30, RPP38, RPS10, RPS11, RPS12, RPS13, RPS14, RPS15, RPS15A, RPS16, RPS17, RPS18, RPS19, RPS2, RPS20, RPS23, RPS24, RPS25, RPS26, RPS27, RPS28, RPS29, RPS3, RPS3A,
RPS4X, RPS4Y1, RPS4Y2, RPS5, RPS6, RPS6KA4, RPS6KB2, RPS7, RPS8, RPS9, RPSA, RRAGA, RRP1, RRP12, RRS1, RSL1D1, RTCA, RTCB, RTRAF, RUVBL1, RUVBL2, RXRB, S100A10, SART1, SCAF11,
SCAF4, SCYL2, SDAD1, SDHA, SDHB, SEC16A, SEC23A, SEC23B, SEC24A, SEC24B, SEC24C, SEC31B, SEH1L, SEPTIN7, SEPTIN9, SERBP1, SETD2, SETX, SF1, SF3A1, SF3A3, SF3B1, SF3B2, SF3B3, SF3B4,
SF3B5, SFPQ, SGPL1, SHMT2, SHOC2, SHROOM3, SIRT7, SLC1A3, SLC25A10, SLC25A3, SLC25A31, SLC25A4, SLC25A5, SLC25A6, SLC27A2, SLC3A2, SLIRP, SLK, SLTM, SMARCA2, SMARCA5, SMARCAD1, SMARCAL1, SMARCB1, SMARCC1,
SMARCC2, SMARCD1, SMARCE1, SMC1A, SMC2, SMC3, SMC4, SMCHD1, SMN2, SMU1, SMURF2, SND1, SNRNP200, SNRNP40, SNRNP70, SNRPA, SNRPA1, SNRPB, SNRPB2, SNRPC, SNRPD1, SNRPD2, SNRPD3, SNRPE, SNRPG,
SNU13, SNUPN, SNW1, SON, SOX15, SPATS2L, SPECC1L, SPTAN1, SPTBN1, SQSTM1, SREK1, SRP14, SRP19, SRP54, SRP68, SRP72, SRP9, SRPRA, SRPRB, SRRM1, SRRM2, SRRT, SRSF1, SRSF10, SRSF11,
SRSF2, SRSF3, SRSF4, SRSF5, SRSF6, SRSF7, SRSF9, SSB, SSBP1, SSR4, STAG1, STAU1, STBD1, STRAP, SUB1, SUGT1, SUPT4H1, SUPT5H, SUPV3L1, SYMPK, SYNCRIP, SYNE1, TAF11, TAF12, TAF13,
TAF15, TAF5, TAF7, TAF9, TAOK1, TARDBP, TARS2, TBC1D15, TBL1XR1, TBL2, TBP, TCP1, TDRD5, TECR, TEFM, TEX10, TFAM, TFB2M, TFG, TFPI, THBS1, THOC1, THOC2, THOC6, THRAP3,
THUMPD1, TIA1, TIAL1, TIMM50, TJP1, TJP2, TLN1, TMEM109, TMEM160, TMEM214, TMPO, TNPO3, TNRC6B, TOP1, TOX4, TP53, TPI1, TPR, TRA2A, TRA2B, TRAP1, TRIM25, TRIM27, TRIM28, TRIM29,
TRIP12, TRIP13, TRMT112, TRMT2A, TRMT6, TRMT61A, TRMT61B, TRUB1, TSG101, TSLIG2, TSLIG3A, TSLIG3B, TSN, TSR1, TSR2, TTK, TUBA1C, TUBA3E, TUBA4A, TUBB, TUBB1, TUBB2A, TUBB3, TUBB4B, TUBG1,
TUBGCP2, TUBGCP3, TUFM, TUT1, TWF1, TXN, U2AF1, U2AF2, U2SURP, UBA5, UBA52, UBAP2L, UBC, UBE2M, UBE2N, UBE2Q1, UBL4A, UCHL5, UFL1, UHRF1, UNC45A, UNC80, UPF1, UPF2, URI1,
USP10, USP39, USP47, USP48, USP7, USP9X, UTP14A, UTP23, UTP3, VARS2, VASP, VIM, VPS33B, VRK1, WAPL, WBP2, WDFY3, WDR18, WDR33, WDR5, WDR6, WDR77, WIZ, WNK1, WWOX,
XAB2, XPO6, XRCC1, XRCC5, XRCC6, XRN2, YAE1, YBX1, YBX3, YTHDC2, YTHDF2, YTHDF3, YWHAB, YWHAE, YWHAQ, YWHAZ, YY1, ZC3H11A, ZC3H15, ZC3H4, ZC3HAV1, ZC3HAV1L, ZCCHC3, ZCCHC8, ZFP91,
ZFR, ZMYM3, ZNF30, ZNF326, ZNF510, ZNF638, ZNF787, ZRANB2

Set: CPSF1
cleavage and polyadenylation specific factor 1, 160kDa. Cleavage and polyadenylation specificity factor (CPSF) is a multisubunit complex that plays a central role in 3-prime processing of pre-mRNAs. CPSF recognizes the AAUAAA signal in the pre-mRNA and interacts with other proteins to facilitate both RNA cleavage and poly(A) synthesis. CPSF1 is the largest subunit of the CPSF complex (Murthy and Manley, 1995 [PubMed 7590244]).[supplied by OMIM, Mar 2008] (NCBI Entrez Gene Database, 29894)
Link: http://www.ncbi.nlm.nih.gov/gene/29894
